Organism: Homo sapiens
Source: ChEA3 tissue library, urinary
Content: genes co-expressed with the factor in samples of this tissue

Co-expressed genes (300):
HOXB3, HOXB6, HOXB5, AFG3L1P, RRP7BP, RBM5, TEN1-CDK3, CSAD, HOXA3, BRICD5, ABCD4, GGA1, LUC7L, ZNF286B, PLEKHG4B, ZNF785, RRN3P3, TRPM5, HOXA2, CDK3, CCNL2, DENND6B, RP11-347C12.1, AGAP6, MNT,
CTC-281F24.5, OR7E126P, USP49, GIGYF1, HOXA4, CDK10, STAC3, RBM4B, AGAP4, L3MBTL1, CROCCP2, RP11-1212A22.4, CROCCP3, AP000347.2, HOXD10, PAX2, KMT5C, PLA2G4B, HOXD9, ACIN1, CROCC, CHRNA7, LUC7L3, HOXC6, HOXC8,
GUSBP2, DMWD, COL9A2, GS1-124K5.10, RP11-974F13.5, ZNF444, SUZ12P1, GPR173, RP13-395E19.4, CCT6A3P, ZNF385C, NPIPA1, MYO15A, RABL2A, CH17-5A7.1, HOXD3, RBM25, ARHGAP33, DGCR8, PABPN1, CDH24, TRIM17, HOXC5, RP3-449O17.1, GABBR1,
SIX5, FAM193B, NUTM2D, DLG4, B4GALNT4, REC8, TTC28, HAUS5, NPIPP1, HOXA5, ANO8, NFATC2IP, AKAP8L, CTD-2521M24.13, WASH2P, MIB2, LRRC74BNL, ATP6AP1L, DCUN1D2, CCDC200, TSPOAP1, HOXC9, SLC27A1, RP11-231C14.4, MZF1,
GOLGA6L9, GRAMD1A, CCDC154, RABL2B, AGER, FGF17, HMBOX1, ZNF316, UBALD1, TCF7L2, EVL, CYTH2, CRAMP1, SHISA8, ATAT1, TRIM56, PDZD7, SCX, HOXB2, AC079781.8, ALKBH6, PHKG1, CLDN15, BAHCC1, CRTC1,
IQCN, SGSM2, HEXD, METTL17, ANKRD11, KRT8P15, GTF2IRD2, SSPOP, GNB3, EGFL8, PNISR, MAP2K7, RP1-283E3.4, NCOR1, MMP23B, ZSCAN1, ARID1A, RP11-213G2.5, DET1, ADM5, JRK, PDCD7, INTS3, PRRT2, BGLAP,
AGAP9, CFAP251, ZDHHC8BP, SH2B1, SULT1A3, TSC2, SPDYE15, TRIM45, RP11-574K11.31, EYA1, PHKG2, HOXA6, TTLL3, KAT6B, QRICH2, SLC71A3P, RBM6, RP11-579O24.1, EBF4, RAB28P5, ANKS3, IFT38, UNCX, LENG8, PLEKHG2,
MAP3K12, NAIP, TNFRSF25, TCTN2, ENDOV, TIMM23B, BRD4, CCDC32, DMPK, PCBP4, ATXN7L2, CASTOR3P, CTD-2583A14.11, ITFG2, NBPF12, PICK1, RHPN1, NOVA1, HOXD4, GTF2IRD2B, MLXIP, STAG3L2, RP5-867C24.1, DIS3L2, UNK,
FBN3, AC009336.19, PPP2R2D, RP11-831F12.3, NPIPB5, PABPC1L, PRRT3, UPF3A, COL9A1, SEC14L4, CLK3, CDRT4, SRGAP3, GTF2IRD1, CCDC40, NUDT3, EHMT2, INTS11, NUTM2B, SCAND2P, GPR162, SREK1, PPP2R3B, MSI1, YPEL1,
TJAP1, NCBP3, KCTD13, ATG16L2, CHFR, LRRC37BP1, UNKL, DNM1, ZNF154, CCDC157, CTC-563A5.4, BICRA, RP11-261B23.2, DYRK1B, DTX3, TCF7L1, MRPS31P5, RP11-274B21.3, NPIPB4, STAG3L3, COL13A1, CLASRP, ZNF276, BCL7A, VDAC1P8,
FAM229A, MGRN1, ZNF827, ZBTB46, PRELID3A, KCNAB3, SYNGAP1, CCDC57, MRPS21P7, TMEM231, MATCAP1, CICP14, NRDE2, MTATP6P27, GRIPAP1, C20orf96, RP11-361M10.3, ADGRL1, HOXB8, ELOBP4, GTF2IP1, ULK1, NPIPA7, RP11-567O18.1, TMEM191C,
PACS2, DCP1A, UBAP1L, RCN1P2, ZNF814, RP11-848G14.5, C20orf204, CCDC180, TNFRSF13C, SERHL2, HOXA9, BMS1P1, ZGLP1, ZNF605, NEIL1, RP11-252A24.2, PLPPR3, AP1G2, PI4KAP2, RPAIN, EIF4ENIF1, AC004893.10, SEMA4C, IP6K2, RFX1

Transcription factor: HOXB4 (homeobox B4)
